Freeman-Sheldon syndrome
Homo sapiens, GenCC gene-disease validity submissions

Identifier: MONDO:0008675

Genes (2):
- NALCN (sodium leak channel, non-selective): supportive (autosomal dominant, Orphanet) PMID:25683120
- MYH3 (myosin heavy chain 3): moderate (autosomal dominant, Ambry Genetics); supportive (autosomal dominant, Orphanet) PMID:16642020; definitive (autosomal dominant, G2P) PMID:16642020 PMID:18695058
